Homalodisca vitripennis: curated Gene Ontology annotations
Source: UniProt-GOA
Evidence codes: EXP inferred from experiment; ISS sequence or structural similarity

5'-(N(7)-methylguanosine 5'-triphospho)-[mRNA] hydrolase activity (molecular function, GO:0140933)
- NUDT16 (U8 snoRNA-decapping enzyme): enables, EXP PMID:18820299

IDP phosphatase activity (molecular function, GO:1990003)
- NUDT16: enables, ISS

dIDP phosphatase activity (molecular function, GO:0097383)
- NUDT16: enables, ISS

cytoplasm (cellular component, GO:0005737)
- NUDT16: located in, ISS

nucleus (cellular component, GO:0005634)
- NUDT16: located in, ISS
